spermatogenic failure 20
Drosophila melanogaster, Alliance of Genome Resources disease annotations

A spermatogenic failure that is characterized by autosomal recessive inheritance of sperm flagellar morphological abnormalities that has material basis in mutation in the CFAP44 gene on chromosome 3q13.

Identifier: DOID:0070166
Synonyms: SPGF20
Parent terms: is a autosomal recessive disease; is a spermatogenic failure
Evidence codes: IEA electronic annotation

Associated genes (1):
- CG34124 (uncharacterized protein): implicated via orthology, IEA based on CFAP44 (Hsa), Cfap44 (Mmu)
